Organism: Homo sapiens
Source: Enrichr library Reactome 2022
Set type: genes taking part in a curated pathway
Resource: https://reactome.org/download-data

Genes (90):
CCT3, PDCL, TUBB4A, TCP1, FKBP9, GNG4, TUBB4B, FBXW5, POTEF, GAPDHS, GNB3, SKIC2, CSNK2A2, GNGT1, RGS11, PFDN5, TUBB, PFDN1, PFDN6, CCT8, FBXO6, ARFGEF2, CCT6A, FBXW10, CCT7,
STAT3, SPHK1, TUBB6, GNG2, NOP56, FBXW9, GNG12, TUBA1A, RGS6, CCT4, GNG8, FBXL5, TUBA3D, TUBAL3, CSNK2B, WRAP53, VBP1, AP3M1, GNB1, GNB5, GNB4, KIFC3, GNG3, LONP2, TUBA4B,
GNG5, KIF13A, HDAC3, GNA11, FBXW7, GNG7, GNA14, CCT2, CCNE1, TUBB2B, PFDN4, RGS7, FBXO4, TUBA1C, PFDN2, USP11, TP53, GNB2, FBXW2, TUBA1B, DCAF7, XRN2, GNG13, TUBA8, TUBA3E,
GNG11, TUBA3C, CCT5, GNA15, TUBB2A, RGS9BP, FBXW4, GNAQ, CCNE2, FBXL3, GNG10, GNGT2, TUBB3, CCT6B, TUBA4A

Gene list: Chaperonin-mediated Protein Folding R-HSA-390466
